Organism: Homo sapiens
Source: DisGeNET, curated associations
Class: Congenital Abnormality

Associated genes (4):
- COL4A1 (collagen type IV alpha 1 chain): score 0.75; CTD, GENOMICS_ENGLAND, UNIPROT; 2 papers
- SIX3 (SIX homeobox 3): score 0.61; GENOMICS_ENGLAND, UNIPROT; 2 papers
- EMX2 (empty spiracles homeobox 2): score 0.46; GENOMICS_ENGLAND; 2 papers
- SHH (sonic hedgehog signaling molecule): score 0.41; GENOMICS_ENGLAND; 1 papers

Disease: Schizencephaly
UMLS: C0266484
